Organism: Canis lupus familiaris
Source: Gene Ontology annotations
Aspect: biological process
Evidence codes: IEA electronic annotation

Genes annotated directly (1):
- SLC31A1 (solute carrier family 31 member 1): involved in, IEA

GO term: plasma membrane copper ion transport
The directed movement of copper ions across the plasma membrane.
Identifier: GO:0015679
Synonyms: plasma membrane copper transport
Parent terms: is a copper ion transmembrane transport
